GO term: clathrin coat
Species: Gallus gallus
Database: Gene Ontology annotations
Description: A membrane coat found on coated pits and some coated vesicles; consists of polymerized clathrin triskelions, each comprising three clathrin heavy chains and three clathrin light chains, linked to the membrane via one of the AP adaptor complexes.
Identifier: GO:0030118
Synonyms: clathrin cage
Parent terms: is a membrane coat
Child terms with annotated genes: clathrin vesicle coat (25); clathrin adaptor complex (26); clathrin coat of coated pit (15); clathrin complex (6)
Aspect: cellular component
Evidence codes: IEA electronic annotation

Genes annotated directly (3):
- KCNQ5 (potassium voltage-gated channel subfamily Q member 5): part of, IEA
- CLTC (clathrin heavy chain): part of, IEA
- CLTA (clathrin light chain A): part of, IEA

Further genes annotated to more specific terms (37):
- A0A8V0YL44
- AFTPH (aftiphilin)
- AP1B1 (adaptor related protein complex 1 beta 1 subunit)
- AP1G1 (adaptor related protein complex 1 gamma 1 subunit)
- AP1M1 (adaptor related protein complex 1 mu 1 subunit)
- AP1S2 (adaptor related protein complex 1 sigma 2 subunit)
- AP1S3 (adaptor related protein complex 1 sigma 3 subunit)
- AP2A2 (adaptor related protein complex 2 alpha 2 subunit)
- AP2B1 (adaptor related protein complex 2 beta 1 subunit)
- AP2M1 (adaptor related protein complex 2 mu 1 subunit)
- AP2S1 (adaptor related protein complex 2 sigma 1 subunit)
- AP3B1 (adaptor related protein complex 3 beta 1 subunit)
- AP3M1 (adaptor related protein complex 3 mu 1 subunit)
- AP3M2 (adaptor related protein complex 3 mu 2 subunit)
- AP4B1 (adaptor related protein complex 4 beta 1 subunit)
- AP4M1 (adaptor-related protein complex 4, mu 1 subunit)
- AP5M1 (adaptor related protein complex 5 mu 1 subunit)
- BAIAP2L2 (BAI1 associated protein 2 like 2)
- CLBA1 (clathrin binding box of aftiphilin containing 1)
- CLINT1 (clathrin interactor 1)
- CLTB (clathrin light chain B)
- CLTCL1 (clathrin, heavy chain-like 1)
- EPN2 (epsin 2)
- EPS15 (epidermal growth factor receptor pathway substrate 15)
- EPS15L1 (epidermal growth factor receptor pathway substrate 15 like 1)
- LOC101748987 (FCH domain only protein 1-like)
- LOC107050649 (AP-1 complex subunit sigma-1A-like)
- NECAP1 (NECAP endocytosis associated 1)
- PICALM (phosphatidylinositol binding clathrin assembly protein)
- SGIP1 (SH3 domain GRB2 like endophilin interacting protein 1)
- SLC18A3 (solute carrier family 18 member A3)
- STON1 (stonin 1)
- STON2 (stonin 2)
- SYNRG (synergin gamma)
- TBC1D5 (TBC1 domain family member 5)
- VPS33A (VPS33A core subunit of CORVET and HOPS)
- VPS41 (VPS41 subunit of HOPS complex)
